Disease: adermatoglyphia
Species: Rattus norvegicus
Database: Alliance of Genome Resources disease annotations
Description: A skin disease characterized by lack of epidermal ridges on the fingers, toes, palms and soles that has material basis in heterozygous mutation in the SMARCAD1 gene on chromosome 4q22.3.
Identifier: DOID:0111357
Synonyms: absence of fingerprints; ADERM; ADG; congenital absence of fingerprints; immigration delay disease; isolated congenital adermatoglyphia
Parent terms: is a autosomal dominant disease; is a Genetic Skin Diseases
Evidence codes: IEA electronic annotation

Associated genes (1):
- Smarcad1 (SNF2 related chromatin remodeling ATPase with DExD box 1): implicated via orthology, IEA based on SMARCAD1 (Hsa)
